positive regulation of non-canonical NF-kappaB signal transduction
Gallus gallus, Gene Ontology annotations

Any process that activates or increases the frequency, rate or extent of the non-canonical NF-kappaB cascade.

Identifier: GO:1901224
Synonyms: activation of non-canonical NF-KB signaling; activation of noncanonical NF-kappaB signaling; activation of noncanonical nuclear factor kappaB (NF-kappaB) pathway; positive regulation of NIK/NF-kappaB cascade; positive regulation of NIK/NF-kappaB signaling; positive regulation of non-canonical NF-KB signaling
Parent terms: is a regulation of non-canonical NF-kappaB signal transduction; is a positive regulation of intracellular signal transduction
Regulates: positively regulates non-canonical NF-kappaB signal transduction
Aspect: biological process
Evidence codes: IBA biological aspect of ancestor; IEA electronic annotation; IMP mutant phenotype

Genes annotated directly (4):
- MYD88 (MYD88 innate immune signal transduction adaptor): involved in, IMP PMID:18582498
- C1QTNF4 (C1q and TNF related 4): involved in, IBA; IEA
- LRRC19 (leucine rich repeat containing 19): involved in, IBA
- SASH1 (SAM and SH3 domain containing 1): involved in, IBA

Genes annotated directly: involved in, IEA (15):
A0A8V0XYT6, ACTN4, AGO1, AGO3, APP, EIF2AK2, IL18R1, LAPTM5, NOD1, PDCD4, PHB2, TCIM, TNFRSF11A, TNFSF11, TRIM55
